# PMC9530161-41419 2022 5296 MOESM2 ESM.xlsx-Tab5 KDM5C-KD-down genes-Table 5 Down Regulated Genes In KDM5C-KD KDM5C-KD1 Control Overlap KDM5C-KD2 Control

Organism: Homo sapiens
Source: Enrichr library Rummagene signatures
Set type: gene sets mined from supplementary tables of open-access papers
Resource: https://rummagene.com/

Labelled down (414):
PARD6A, CERS6, DFFB, FZD8, MECOM, TNFRSF10C, DBN1, TNFRSF10A, NLRP3, KYNU, ALPI, ZSCAN2, CHSY3, RNF5, WDR83OS, MYO1F, EYA3, CASTOR1, ALDH3A1, PORCN, CACNG7, CDK5, AMPH, GPR39, AFF3,
AKR1C1, LPXN, TSPAN12, ATP6V0D2, S100A6, DTNA, JAG1, NGFR, MARCKSL1, DPYSL2, PHETA1, KHDRBS3, CPVL, LPAR1, SLC6A9, LTBP1, ARMH4, MREG, TNFRSF10B, CSRP2, SERPINB8, CHAC1, PTN, SLC1A1, ZNF709,
TNPO2, TRPV4, CST3, CFH, BAMBI, TSHZ1, FARSA, COL6A3, LGALS12, TSPAN8, LDHD, ZMAT5, FAM174B, HMGA1, SACK1A, NUTM2A, GLIPR1, ZC4H2, GPR153, PMEPA1, ARHGEF6, RASSF4, SAMD12, SERTAD2, GPR160,
PRKAR2B, IL6, PLCB4, SALL2, NES, PKIA, FIG4, SH3RF3, AKR1C4, PRICKLE4, CITED1, SHISA2, GALNT10, SCN5A, HLA-DRA, FNDC4, WDR83, TRDMT1, IL31RA, YJU2B, RALGAPA2, TOGARAM2, PRSS12, SHROOM2, FGF5,
ROBO1, TMTC2, DDAH2, PAPSS1, KLF13, MOCS1, USP44, ASAH2, ELAPOR2, SLC27A1, PPP2R2C, ACKR3, SHOX2, TRPS1, CALB2, WASHC3, PGM5, PTRHD1, KLF7, CCDC126, KLC4, PDE4D, S100A16, CSF3, ITGA10,
OAS2, TNFSF10, ATP8A1, STK38L, CCL2, ERRFI1, NR1D1, GALNT6, AKR1C2, CALHM2, HLA-DMA, STEAP1, AKAP12, PTPN13, SEC14L2, TRIB2, GPANK1, SDC2, CCDC163, SCP2, EPHA4, CYTH4, PIK3R3, MAL2, RNF152,
PRX, SPRED3, GINS4, DIPK2A, KRT17, LDOC1, CHRDL1, CYP26B1, NR2F1, GDPD1, ENPP1, TSPAN9, SUSD2, TNFRSF10D, ARL15, PRELID2, CCND1, HTR7, TIMP1, DHRS2, MIIP, IGFBP4, PDCL3, CPQ, CMKLR2,
H2BC13, TNFRSF9, NCOR2, CCDC69, LUM, PSMB10, CTNNBIP1, NEO1, FAT4, SERTAD1, SH3BGRL2, SESN3, CLTRN, FAM13A, SPRY4, LFNG, SLC14A1, MXD1, CFAP58, ISM1, MAML3, HTRA1, RAB3A, NALF1, MORC4,
SERPINB9, KLRC2, AXIN2, TNFRSF11B, TIMP3, NET1, VARS2, SPRY2, SPRY1, TXK, GFAP, ANGPTL2, OSR1, GHDC, PDGFRL, TBC1D8B, ZNF804A, PLXNA1, MFNG, WFDC3, TMEM198, MAST4, VEPH1, KRT86, ZFTA,
ARRB2, NEURL2, PGPEP1, WHR1, PLAT, DEFB1, ADAP1, CSF2, FRAS1, LBH, ICA1, PID1, NEGR1, HACL2, CAP2, TMEM171, OTUB2, ADGRL2, CFB, DDX39A, NUTM2E, MANSC1, SLAIN1, EHF, ACOT7,
SPNS2, RADX, POU2F2, PLAC1, DEPP1, GPR146, NUTM2F, BMAL1, S100A5, RND1, CMKLR1, DEPTOR, BMERB1, SLCO4A1, HID1, BRSK1, TFF2, PLAU, CARD6, JAZF1, VIPR1, CRIP2, NUTM2B, ADAMTS1, NECTIN1,
SERPINI1, GCKR, RGS2, HLA-DMB, SHC3, TNFRSF11A, ETV1, PNPLA6, SLC20A1, PGF, ALPG, EPHA2, SEMA3A, HDAC6, CAPRIN2, CLGN, SATB1, VAMP5, TMEM170B, ARHGEF19, TNFSF15, MVB12A, CXCL3, HMGN5, ANKRD50,
B3GNT7, MEF2C, RNF215, P2RY6, ITPR1, MUSK, AGR2, RAB38, SUSD5, TTC32, TMEM38A, CYFIP2, SLC22A15, BDH2, RAPGEF3, ENPP4, SMAD1, MAN1A1, SEPSECS, ADGRF5, NUTM2G, PRDX2, CRTC1, KLRC4, SOX4,
GPC6, GGCX, SLC38A4, CYB5R2, TSPAN1, EMB, HHIP, KCNS3, STEAP1B, ROM1, CXCL10, TRAM1L1, MMP14, RHOJ, PI16, ADGRF1, LYPD1, CXXC1, CCDC149, LEF1, CORO2B, NUTM2D, SLC4A11, ADAM8, H2BC11,
GCDH, HAS3, ZSWIM4, ST3GAL6, CXCR4, CYB5A, CEMIP, CCDC68, LAMB2, PDLIM5, HOXD1, ADGRG1, VPS28, CCNJL, DUSP4, ZNF618, TENT5C, EML1, DMBT1, FZD1, WFS1, RNFT2, CXCL1, ALPP, RNF128,
BTBD9, CCDC28B, SAT1, SLC39A8, SPDEF, LAMC2, JAK2, SH2B3, ACTBL2, PHC1, ARHGAP24, EDN2, GLRX, CXCL2, MAN2B1, G0S2, PEAR1, PINLYP, TMEM71, ITGA2, AKR1C3, SORL1, NHERF2, PPFIBP2, IL17RB,
SLC7A7, ANTXR2, TFF3, KCNK1, MGAT4A, TMEM163, EML6, TET2, METTL25, IFIT2, FAM43A, CELF2, PTGS2, TFF1

Study: PMC9530161
